C16orf70
Homo sapiens, miEAA, miRTarBase mature

microRNAs (52):
- hsa-miR-4764-5p
- hsa-miR-30c-5p
- hsa-miR-26b-5p
- hsa-miR-548aj-3p
- hsa-miR-1279
- hsa-miR-20a-5p
- hsa-miR-5697
- hsa-miR-4671-3p
- hsa-miR-3129-3p
- hsa-miR-3666
- hsa-miR-142-3p
- hsa-miR-548x-3p
- hsa-miR-548am-3p
- hsa-miR-6073
- hsa-miR-524-5p
- hsa-miR-3681-5p
- hsa-miR-4465
- hsa-miR-130b-3p
- hsa-miR-185-5p
- hsa-miR-26a-5p
- hsa-miR-548c-3p
- hsa-miR-20b-5p
- hsa-miR-106b-5p
- hsa-miR-3691-5p
- hsa-miR-548ae-3p
- hsa-miR-548ah-3p
- hsa-miR-3609
- hsa-miR-1297
- hsa-miR-6750-3p
- hsa-miR-106a-5p
- hsa-miR-301a-3p
- hsa-miR-6849-5p
- hsa-miR-548aq-3p
- hsa-miR-5583-5p
- hsa-miR-4796-3p
- hsa-miR-548ah-5p
- hsa-miR-19b-3p
- hsa-miR-548j-3p
- hsa-miR-19a-3p
- hsa-miR-519d-3p
- hsa-miR-7852-3p
- hsa-miR-130a-3p
- hsa-miR-301b-3p
- hsa-miR-4719
- hsa-miR-4267
- hsa-miR-17-5p
- hsa-miR-4699-3p
- hsa-miR-520d-5p
- hsa-miR-93-5p
- hsa-miR-454-3p
- hsa-miR-526b-3p
- hsa-miR-4295
